# G6PD

Organism: Homo sapiens
Source: Harmonizome dataset Pathway Commons Protein-Protein Interactions
Set type: interacting protein
Association: protein-protein associations from low-throughput or high-throughput protein-protein interaction data
Measurement: association by data aggregation

glucose-6-phosphate dehydrogenase. This gene encodes glucose-6-phosphate dehydrogenase. This protein is a cytosolic enzyme encoded by a housekeeping X-linked gene whose main function is to produce NADPH, a key electron donor in the defense against oxidizing agents and in reductive biosynthetic reactions. G6PD is remarkable for its genetic diversity. Many variants of G6PD, mostly produced from missense mutations, have been described with wide ranging levels of enzyme activity and associated clinical symptoms. G6PD deficiency may cause neonatal jaundice, acute hemolysis, or severe chronic non-spherocytic hemolytic anemia. Two transcript variants encoding different isoforms have been found for this gene. [provided by RefSeq, Jul 2008] (NCBI Entrez Gene Database, 2539)

Genes (838):
AARS1, ABAT, ABCF1, ACAA1, ACACA, ACAD9, ACADVL, ACBD5, ACLY, ACO2, ACOT13, ACP1, ACSL3, ACSL4, ACSL5, ACSS2, ACTA2, ACTB, ACTBL2, ACTC1, ACTG1, ACTN1, ACTN4, ACTR3, ADAP1,
ADD1, ADD3, AFDN, AGPS, AGR2, AHNAK, AIMP1, AIMP2, AIP, AKR1C1, AKT1, ALDH1B1, ALDH7A1, ALDOA, ALDOC, ALYREF, ANP32A, ANP32B, ANPEP, ANXA1, ANXA11, ANXA2, ANXA7, AP1B1, AP2A1,
AP2A2, AP2B1, AP2M1, AP3D1, AP3S1, APEX1, APOBEC3C, ARCN1, ARF1, ARF3, ARF4, ARF5, ARF6, ARFGEF2, ARHGAP1, ARHGAP8, ARHGDIB, ARHGEF1, ARL1, ARL2, ARPC3, ARPC4, ARRB1, ASAH1, ASNS,
ATIC, ATP1A1, ATP2A2, ATP5F1A, ATP5F1B, ATP5F1C, ATP6V1B2, ATP6V1H, B3GAT3, BABAM2, BAG2, BAG3, BAG6, BMP2K, BPNT1, BROX, BZW1, BZW2, C11orf58, C1QBP, CACYBP, CAD, CAND1, CAP1, CAPG,
CAPN1, CAPZA1, CAPZA2, CAPZB, CASP3, CBS, CBX3, CCDC22, CCT2, CCT4, CCT5, CCT7, CD9, CDC73, CDH1, CDK1, CDK2, CDK5, CELF2, CES2, CFL1, CHMP2A, CHMP4B, CKAP5, CKB,
CLIC1, CLIC2, CLIC5, CLNS1A, CLTA, CLTB, CLTC, CLTCL1, CNDP2, CNN2, CNOT1, CNOT9, COASY, COG1, COG4, COG6, COMT, COPA, COPB1, COPB2, COPE, COPG1, COPG2, COPS2, COPS3,
COPS4, COPS5, COPS6, COPS7A, COPS7B, COPS8, COPZ1, CORO1B, CORO1C, CPNE1, CPSF6, CPSF7, CPT1A, CS, CSE1L, CSNK2A1, CSNK2B, CTNNB1, CTNND1, CTSD, CTTN, CUL2, CUL3, CUL4A, CYFIP1,
CYTH1, CYTH2, CYTH3, DAB2, DAGLB, DCPH1, DCTN2, DDX1, DDX18, DDX3X, DDX47, DDX6, DHX15, DHX29, DHX30, DHX9, DIAPH1, DIMT1, DLD, DNAAF5, DNAJB1, DNM1L, DNM2, DRG1, DSP,
DSTN, DTD1, DTYMK, DUSP23, DYNC1H1, DYNC1I2, DYNC1LI2, ECPAS, EEF1A1, EEF1A2, EEF1B2, EEF1G, EEF2, EFHD2, EFTUD2, EHD1, EHD4, EIF2S3, EIF3B, EIF3F, EIF3K, EIF4A1, EIF4G3, EIF4H, EIF5,
EIF5B, ELAVL1, ELMO1, EMG1, ENO1, EPB41, EPB41L2, EPCAM, EPN1, EPS15, ERAP1, ERLIN2, ERP44, ESYT1, ESYT2, ETFA, ETHE1, EXOC4, EZR, FANCD2, FANCI, FAR2, FARSB, FASN, FAU,
FDFT1, FEN1, FERMT2, FERMT3, FIG4, FIS1, FKBP1A, FLNA, FLNB, FLNC, FLOT1, FLOT2, FN1, FNTA, FNTB, FSCN1, FUBP1, FUS, G3BP1, GALE, GANAB, GAPDH, GAR1, GARS1, GART,
GBP2, GCN1, GDI1, GDI2, GLA, GLMN, GLRX3, GLUD1, GMPS, GNAI3, GNE, GNPAT, GNS, GOT1, GPA33, GPI, GPN1, GSN, GSTK1, GSTO1, GTF3C4, GTPBP4, H1-5, H2AC1, H2AZ2,
H2BC11, H2BC12L, HADHA, HADHB, HARS1, HDAC1, HDHD5, HEBP2, HLA-A, HLA-B, HLA-H, HMGA1, HMGB1, HMGB2, HNF4A, HNRNPA2B1, HNRNPDL, HNRNPF, HNRNPH2, HNRNPK, HSD17B4, HSDL2, HSP90AA1, HSP90AB1, HSP90B1,
HSPA1B, HSPA5, HSPA8, HSPA9, HSPB1, HSPD1, HSPE1, HSPG2, HSPH1, HUWE1, HYOU1, IDH1, IDH2, IDI1, IGF2BP3, IGF2R, ILF3, ILK, IMPDH2, INPP4B, IPO4, IPO5, IPO7, IQGAP1, IQGAP2,
IQGAP3, ISOC1, ITGA4, ITGA5, ITGA6, ITGAV, ITGB1, ITGB4, JUP, KANK2, KARS1, KIDINS220, KIF5B, KLC4, KNTC1, KPNA2, KPNB1, KRAS, KRT1, KRT10, KRT18, KRT19, KRT2, KRT31, KRT5,
KRT77, KRT8, KYNU, LAP3, LASP1, LBR, LCP1, LDHA, LDHB, LGALS1, LGALS3, LGALS4, LLGL2, LRBA, LRPPRC, LRRC59, LSM12, LTN1, MACF1, MAP4, MAP7, MAPK1, MAPK3, MAPK8, MAPRE1,
MARCKSL1, MARK2, MAT2B, MCM2, MCM3, MCM5, MCM6, MDH2, MDM2, MDN1, MED14, MINPP1, MOGS, MPP1, MROH1, MRPL13, MRPS23, MRPS28, MRPS34, MRPS6, MRTO4, MSN, MTHFD1, MVB12A, MX1,
MYH10, MYH11, MYH14, MYH9, MYL12B, MYL4, MYL6, MYL6B, MYO18A, MYO1B, MYO1C, MYO1E, MYO1F, MYO6, NAA15, NACA, NADSYN1, NAP1L1, NAPA, NAPG, NARS1, NAT10, NCBP1, NCKAP1, NDUFA2,
NDUFA5, NDUFA9, NDUFS3, NDUFV2, NECAP2, NEDD4, NHERF1, NHP2, NIF3L1, NIPSNAP1, NIPSNAP2, NME1, NME2, NOP58, NPEPPS, NPM1, NSDHL, NSF, NTPCR, NUCLEOLIN, NUDT4, NUMA1, NUP155, NUP205, NUP210,
OLA1, OPA1, OSBP, OTUB1, OXSR1, P4HB, PA2G4, PABPC1, PAFAH1B2, PAICS, PAK2, PCBP1, PCK2, PCNA, PDAP1, PDCD10, PDCD5, PDCD6, PDHB, PDIA3, PDIA4, PDIA6, PDLIM5, PDS5A, PDXK,
PDZD8, PELP1, PFKFB2, PFKL, PFKM, PFKP, PFN1, PGAM1, PGAM5, PGD, PGK1, PGM2, PHB1, PHGDH, PHLDB1, PI4KA, PICALM, PIGS, PIP4K2C, PITPNB, PKLR, PKM, PKN2, PLA2G4A, PLCB3,
PLCD3, PLEK2, PLIN3, PLLP, PLS1, POLR1C, POLR2C, POTEE, PPIA, PPIB, PPID, PPP1CA, PPP1R2, PPP2CA, PPP2R1A, PPP2R2D, PRDX1, PRDX2, PRDX3, PRDX6, PRKAR2A, PRKCA, PRKCB, PRKCD, PRKDC,
PRMT1, PRMT5, PRPF19, PRPF4, PRPF8, PRPS2, PRXL2A, PSMA2, PSMA5, PSMA6, PSMA7, PSMB1, PSMB2, PSMB3, PSMB5, PSMC1, PSMC6, PSMD11, PSMD13, PSMD2, PSMD6, PSMG1, PSMG2, PTER, PTGES2,
PTGES3, PTPN9, PUF60, PUS1, PYGB, QARS, QKI, RAB10, RAB11A, RAB11B, RAB1A, RAB35, RAB5B, RAB5C, RAB6A, RAB7A, RABL6, RAC1, RAC2, RACK1, RAE1, RALA, RALB, RALY, RAN,
RANBP1, RAP1B, RAP2B, RAP2C, RBBP4, RBM12, RCC1, RCC2, REPS1, RHEB, RNH1, RPA1, RPA2, RPL10A, RPL12, RPL13A, RPL14, RPL15, RPL18, RPL21, RPL23A, RPL24, RPL27A, RPL28, RPL29,
RPL31, RPL35, RPL36, RPL4, RPL5, RPL6, RPL7, RPL8, RPLP0, RPLP2, RPN1, RPN2, RPS10, RPS11, RPS14, RPS15, RPS16, RPS19, RPS2, RPS23, RPS24, RPS25, RPS26, RPS7, RRAS,
RSU1, RTCB, RTRAF, RUVBL1, RUVBL2, SAR1A, SARNP, SARS1, SCCPDH, SCP2, SCRIB, SEC22B, SEC23A, SEC23B, SEC24C, SEC61B, SEPTIN11, SEPTIN2, SEPTIN7, SEPTIN9, SERBP1, SERPINB1, SERPINB6, SET, SF1,
SF3A3, SF3B1, SFN, SFXN1, SGPL1, SGTA, SHMT2, SIN3A, SIPA1, SLC25A1, SLC25A24, SLC25A3, SLC25A5, SLC3A2, SMAP2, SMCHD1, SMG1, SNAP23, SNAPIN, SND1, SNRNP70, SNRPA, SNRPB, SNRPD3, SNRPE,
SNU13, SNX2, SNX5, SPTAN1, SPTBN1, SQOR, SRC, SRI, SRP14, SRP54, SRP68, SRP72, SRP9, SRPK1, SRSF1, SRSF3, SRSF9, SSB, SSBP1, SSRP1, ST13, ST13P4, STARD10, STAT1, STAT3,
STIP1, STOM, STON2, STRN3, STX4, STXBP3, STXBP5, SUB1, SUMO2, SUMO4, SUPT16H, SUPT5H, SYNCRIP, SYNE1, TAGLN2, TALDO1, TARS1, TBC1D4, TFAM, TFRC, TGM2, TIMM44, TK1, TKFC, TKT,
TLN1, TMED10, TMEM109, TMEM33, TMOD2, TMOD3, TMPO, TMX1, TNPO1, TNPO2, TP53I3, TPD52, TPD52L2, TPI1, TPM1, TPM3, TPR, TPT1, TRAP1, TRIM25, TRIM28, TSPAN8, TTC39B, TTC9C, TTLL12,
TUBA1A, TUBA1B, TUBA1C, TUBA3C, TUBB, TUBB1, TUBB2A, TUBB3, TUBB4B, TUBB6, TXN, U2AF1, UBA1, UBC, UBE2L3, UBE2M, UBE2N, UBE2O, UBE2V1, UBFD1, UBQLN1, UBXN1, UCK2, UGDH, UNC45A,
USP15, USP39, VAC14, VAPA, VASP, VCL, VCP, VPS26A, VPS28, VPS35, VPS45, VPS51, VSNL1, VTA1, WDR1, WDR11, XPO1, XPO5, XPO7, XPOT, XRCC5, XRCC6, YBX1, YBX3, YES1,
YTHDF2, YWHAB, YWHAE, YWHAG, YWHAH, YWHAQ, YWHAZ, ZC3H15, ZFYVE19, ZNF622, ZNFX1, ZW10, ZYX

Link: http://www.ncbi.nlm.nih.gov/gene/2539
